Organism: Mus musculus
Source: singleCellBase
Tissue: Ovary

Markers, PMID 32294429 (2):
- Pgr (progesterone receptor)
- Snap25 (synaptosomal-associated protein 25)

Cell type: Ovulatory mural gcs, Ovary
Papers: Progesterone Receptor Serves the Ovary as a Trigger of Ovulation and a Terminator of Inflammation
